# Rosacea

Organism: Homo sapiens
Source: Harmonizome dataset DISEASES Text-mining Gene-Disease Association Evidence Scores 2025
Set type: disease
Association: gene-disease associations from automated text-mining of biomedical literature
Measurement: association by text-mining

Genes (288):
CAMP KLK5 TLR2 MRGPRX2 TAC1 IL1B TNF CXCL8 DEFB103A DEFB4A FLG FLG2 IL17A IL6 TRPV1 IL1A MMP9 MYCBP2 RNASE7 S100A7 TRPV3 CD4 DCD ADAMDEC1 KLK7
TRPV2 TRPV4 IL4 IFNG IL13 VIP SPINK5 TRPA1 ADCYAP1 MMP1 IL22 DEFB1 KLK14 IL10 TSLP TLR4 BTNL2 TGFB1 IL31 CMA1 CCL2 CXCL10 IL18 CD8A CCL20
ANK1 KLK6 S100A7A NFKB1 LTF DEFB104A NLRP3 MMP3 IL5 CDSN TACR3 IL2 CD1B CD1A DSG1 CD1E PECAM1 IL33 CRP CD1C ADRA1A MMP8 HLA-DQA2 TPSAB1 IVL
MYD88 CXCL1 ELN HLA-DRB1 SPINK9 DEFB104B KNG1 CXCL9 MRGPRX1 HLA-DQA1 NGF CD68 CD1D KLK13 FPR2 IFNA1 ICAM1 KRT10 KRT1 S100A8 PTGS2 ACE STAT1 DEFB4B HLA-DQB1
ATP12A ATP4A POMC MTOR ALB LACRT AQP3 FGF7 TLR3 HLA-DRA CCL5 LRRD1 MMP2 DSC1 INS TLR9 F2RL1 CASP1 IGF1 JAK1 IL37 AHR STAT3 EGF CSF2
PRSS3 TLR7 GAPDH KLK1 PDE4A IL3 FGF16 CCL3 TRPM8 FGF20 FGF4 FGF22 FGF5 IL17F MPO FGF6 CLDN1 TYR FGF17 CMC2 FGF18 FGF3 HTN3 FGF9 KRT16
ELANE ABCA12 TLR8 FGF8 FGF10 FIBP CALCA CXCL2 LRRC43 EGFR PON1 AKT1 SCP2 MC1R SMNDC1 LCE1F CTRL TIMP1 PPARG CRH DEFA1B CCR6 PI3 FGF2 MYB
CCL27 CCRL2 CLDN7 FN1 CCL4 TACR1 IL4R GSTM1 CASP14 FOXP3 JUN MORN3 KITLG NOD2 SLC26A8 HBD PRTN3 KLKB1 CD207 GBP5 MPZL3 VIPR1 SPINK6 CD34 IFNA2
LRRCC1 TRIM21 TLR1 TGM1 CCL17 CTRB2 CD86 CTSS CTRB1 KLK10 MRGPRD NPY PIK3CG IL26 PIK3CD S100A12 PIK3CB CXCL11 IFNB1 SNX32 SNAP25 VIPR2 CORT MUC5AC VEGFC
PXDN ST14 LEP MAPK3 ADRA2A PIK3CA OCA2 PXDNL PSTPIP1 GAST COL17A1 IL36RN ITGAX CASP3 NFKBIA CYP27B1 TAC3 HRH1 ACTB ACE2 LRRC47 CLDN23 HBEGF CPA3 LRRIQ3
MMP13 HPGDS CALM3 GPX7 PTPRC JAK2 TYK2 MRGPRX3 ADCYAP1R1 LRRC4 EPRS1 SCN10A MMP12 GPX6 GPX5 CD80 GPX8 CTSW GPX3 CALML4 CALML6 TP53 CALML3 TRPV6 CALML5
RARG LCE1D IL36G RARS1 IL1R1 TGFB2 IL38 IRF4 GPT TLR5 GPX2 CXCR3 TYRP1
